# HB33 (AT1G75240) (part 5 of 5)

Organism: Arabidopsis thaliana
Source: AGRIS AtRegNet

DAP-seq targets, PMID 27203113, continued:
AT3G42440, AT3G42557, AT1G78460, AT1G76360, AT5G01070, AT5G42265, CML42, CASP3, AT4G04408, scpl36, YSL4, FaTA, AT1G48990, AT3G01930, AT1G07080, FMO1, AT2G30933, WRKY74, PRXCA, AT4G27660, AT1G58090, AT2G10256, AT5G29708, AT1G07050, GLYI7,
AT5G51500, AT3G27027, AT1G64540, LAC2, AT3G49340, AT3G06125, AT2G16881, AT3G10440, AT4G05594, EMB2745, SKU5, AT5G58920, VTC4, WRKY34, IPT5, YUC3, PHV, AT2G37440, ENODL13, SHP1, AT3G30747, AT4G02360, AT4G04315, AT1G77750, AT5G46900,
PAP22, FMO GS-OX2, AT2G05753, HISN6B, OTP82, GDU3, AT3G06620, AT1G78990, LYC, AT3G43158, AT2G29310, AGL55, AT4G36170, PYR1, COPT6, AT1G70209, CCR2, ENP, KAN2, LTL1, NF-YC5, AT1G03610, AT2G04031, AT1G76065, GSTF6,
BR6OX1, MLO4, AT2G36950, TTN5, AT2G18560, AT5G19730, PLP4, OPT4, HTA6, CAL, AT1G19010, AT5G38200, AT3G29648, AT5G28830, AT2G40260, HSL1, AT1G52680, AT5G04267, AT5G61660, AT1G21020, AT2G46050, DHDPS1, AT2G46535, AT5G03837, AT5G28190,
AT4G17810, IDL2, XW6, AT2G11851, AT5G61290, AT1G51380, WOX7, AT3G47000, TPR13, AT2G12325, PDE338, AT1G20967, AT1G35545, AT1G70740, AT1G08210, AT2G28660, AT5G50910, AT4G11690, scpl46, AT2G38180, AT5G51770, AT5G28790, PME61, AT1G30920, AT5G55650,
MIR169g, AT5G05890, KRP2, AT1G32650, AT1G08040, AT5G06350, AT2G24310, AT1G64830, AT2G11165, AT1G25430, AT2G26695, CAT7, AT3G27100, AT5G57950, CYP96A4, AT5G58000, AT4G13590, AT1G72350, TRM21, AT5G65925, AT1G04090, NF-YC10, AT3G30768, AT1G66460, AT5G55860,
AT1G05340, AT2G40250, Cand1, MYB16, AT5G03710, NRS/ER, CSY5, AT5G62290, AT1G52696, MSRB9, AT1G57906, RRA3, AT1G19160, LCR41, AT1G51230, RD2, ARL1, PDLP8, AT3G59340, RAD23D, AT5G27850, AT1G59833, AT3G07830, PDF2, AT3G45220,
AT3G43431, AT4G28780, PDE135, AT3G54760, AT5G50410, AT1G68180, AT4G11300, AT3G30345, AT5G23240, AT3G02790, c-NAD-MDH2, AT1G09060, RCY1, AT2G18590, AT5G60964, AT5G37590, AT-HSFA7B, SNF4, AT2G09970, AT4G30020, AT1G80610, SYN4, AT5G24735, AT1G57660, AT4G34320,
AT1G55140, PEN3, AT1G51355, DL1C, PRAF1, AT2G22155, AT1G60110, AT5G66440, AT3G62730, AT2G46567, RHD6, AT4G25790, TCL2, AT1G67600, AT1G69020, AT2G26865, AT4G02490, MYB45, AT4G22214, AT1G22230, AT5G52067, AT2G06562, AT2G05647, PGSIP3, LCR13,
AT3G49744, AT3G11180, KCO1, AT2G34820, PSB27, AT4G20730, AT2G28120, AGP30, ERF8, AT5G65240, CPD, AT3G33055, AT3G30839, AT4G11175, CYP86A8, AT3G33064, FBR12, AT1G68670, AT5G66817, BLH5, AT1G03700, NFU3, NET4A, AT3G28010, CEF,
bZIP2, AT3G04930, AT5G33393, AT3G21933, UMAMIT12, AT2G07090, AT4G21020, UMAMIT26, AT1G69252, AT3G31373, HA11, UMAMIT14, AT3G16510, INT4, AT2G26030, GRP3S, LACS3, NP2, AT1G27030, AT5G44450, EXL2, AT2G13280, AT1G45688, AT4G18540, CINV2,
AT5G28405, AT1G36050, CKI1, AT3G44180, AT4G03305, AT4G08098, AT3G17100, AT3G04350, AT3G53890, AT5G66658, AT5G18420, MBD9, NTMC2T5.2, SWEET3, AT5G60805, AT3G22436, AT5G59670, HSP17.4, AT2G12905, AT3G54040, AT2G15630, AT2G32235, AT1G08170, AT1G21330, AT4G21437,
BAC2, AT1G28002, AT5G33533, RGF6, AT3G43442, GH9B8, MLO2, AT5G35798, SUE4, AT3G42155, AT1G15940, AT5G10020, GLR2.6, AT2G07185, KCO5, AT3G46320, MSP2, AT3G10970, AT3G32305, AT4G29790, AT2G33845, AT1G42430, AT1G03010, AT5G54530, AT1G65541,
AT1G31245, WIT2, AT1G12570, AOP3, AT1G66235, LCR52, AT5G59732, AT1G54500, BON2, AT5G50010, UCH2, AT2G05025, CNGC4, emb2444, AT4G03700, HB4, AT1G28510, AT1G31274, MYB43, AT1G31670, PFK6, AT5G11780, AT3G30650, PFD6, AT4G33070,
AT3G15720, AT4G13620, AT4G20190, AT5G46430, AT5G60142, AT3G26860, AT1G21722, AT1G78095, AT5G24130, AT3G31810, UBQ7, AT2G36410, GILT, AT1G05280, AT3G28840, AT3G27570, AT1G42736, AT5G28920, AT5G41310, ddf2, AT4G16235, AT4G27400, AT3G02840, AT2G10260, AT3G22050,
IAA30, AT1G76010, AT5G56960, AT1G52810, SFR6, AGAL2, BGLU36, AT1G77280, AT4G10910, PUM17, AT1G10750, AT3G30836, ASE3, AT1G04360, AT1G27240, MYB55, AT2G19050, AT5G54585, AT5G33428, AT1G22510, AT5G35970, AT3G42420, EXL4, MIR157c, AT3G42230,
AT1G18390, PBS2, AT4G29870, AT4G32020, AT2G32710, AT2G13750, AT2G17300, SPL14, AT3G45673, BAM3, AT2G12977, RL5, AT1G63430, EXO70E2, AT4G16400, AT2G37930, AT5G41130, SCRL16, DABB1, AT5G64420, AT3G53040, TRM19, AT1G67130, FSD2, TIP1;3,
AT2G12730, AT3G57790, NS2, CYSC1, AT3G42200, AT4G19800, AT2G25310, AT3G10980, AT1G30016, EDA11, AT3G21330, AT1G06090, AT2G19320, MIR172b, AT3G46570, AT2G28490, AT3G50340, AT2G23142, AT4G08230, AT5G03380, AT3G42251, NAC042, AT5G23535, NAP12, DGR2,
AT1G20015, AT3G05440, LAF3, AT4G30990, MIOX4, ERF53, AT3G22080, IGMT2, TBL18, AT4G10780, LHCA3, AT4G21950, AT3G52480, AT1G35995, MPPBETA, AMT1;5, CID11, PRR3, TBL34, MYBC1, AT1G28090, AT2G31240, AT1G62790, AT3G17050, PDF2.1,
AT5G35735, AT5G28285, AT5G67411, AT2G14760, AT2G26360, GUS3, AT2G05950, AT4G11950, AT3G25590, AT3G50651, AT5G55070, AT5G37476, AT3G17230, AT5G52450, AT1G15772, NAM, AT2G28680, AT1G21830, SEC61 BETA, AT1G49850, AT1G27000, WAVE2, WRKY66, AT5G63620, PAR1,
GSTU18, UBC13, AT5G47150, ADF5, AT4G30030, AT5G33150, AT2G04220, LEC2, AT3G30716, SOS3, LBD29, JR1, dNK, GLP5, AT3G27800, CYP710A3, AT1G22750, ABCG12, AT1G43030, AT4G09480, AT5G26670, AT4G26120, AT5G25400, AT2G27830, AT1G07760,
MNP, AT5G63640, AT1G10657, AT1G66310, AT4G04167, AT5G53220, AT3G23770, AT2G34030, AT2G27800, AT3G30724, BON1, EB1B, AT3G52605, AT3G10610, AT2G10730, AT1G62975, RPS5A, AT1G14090, AT3G53990, SULTR4;2, ROPGEF4, AT1G55770, AT5G60370, ARI15, AT3G60380,
EMB3135, AT5G02530, AT4G29580, AT1G18340, AT5G28176, AT3G48030, AT1G04770, AT2G21560, POLD4, RIC10, BGLU45, AT3G30235, AT3G46345, AT3G27110, AT2G20670, AT3G09980, AT5G65180, AT3G03776, JMJ18, ATML1, AT3G24518, AT3G61560, RPT2, AtS40-3, AT2G11852,
CHR4, GSTF3, LPPepsilon1, GFAT, AT3G21080, AT2G10970, AT4G18580, AT2G10940, AT1G28410, AT1G24310, MYB120, AT5G27345, AT2G28010, FLN1, AT2G21020, AT5G66390, PHL1, TPR12, AT2G34890, ABCB19, CYP702A7P, AT5G02080, AGP27, AT5G54030, NSL1,
CYP71A20, HAK5, UBC35, AT1G66060, AT5G04780, AT2G30300, AT4G20450, FRO3, AT5G28644, AT5G32037, AT4G37660, AT1G78865, AT2G35765, PP2-A14, AT2G07521, AT1G55400, AT3G13660, EMB3011, AT4G30910, LUL1, AT5G40830, AT1G75580, AT1G62450, NAKR2, AT5G06520,
PSAE-1, EMB3113, AT2G11880, AT1G09483, AT5G60710, CYP707A2, AT1G27170, MTPB1, AT1G72200, AT1G56050, AT2G36970, AT5G20780, AT2G04800, ARI8, AT3G51950, AT1G73230, AT5G60010, CYP76C7, LAX3, DA1, AT4G19530, MDAR1, AT5G41401, AT4G04392, AT2G46495,
IP5PI, GLTP2, AT5G23665, RALFL22, AT3G48220, UVR3, AT4G02910, EMB1968, KCS5, RABA5E, AT1G69818, AT5G57710, SGF29b, AT1G11320, AT3G07010, AT5G38810, AT3G15480, HB51, AT5G09620, AT5G62576, AT2G19380, AT5G48210, AT2G31425, JAL22, AT5G32875,
mtLPD2, ECT1, AT2G47660, AT1G56210, AT2G28755, AT1G33100, AFB2, AT1G52430, AT3G02250, AT3G25970, IRT1, AT4G28340, AT2G45180, AT1G48330, AT4G03810, COR15B, AT3G13130, FBS1, AT4G39050, DAG1, AT1G19230, AT3G61962, AT5G52840, AT3G48630, ENODL20,
SAR2, AT3G13760, AT3G13690, AT1G73130, LOS2, CKX4, AT1G52942, AT2G15710, ARO4, AT4G16215, AT3G53820, AT3G49520, AT3G30187, AT1G54640, AT5G41960, HMA3, AT3G61500, PFA-DSP4, AT1G62333, AO, AT1G48820, AT3G07210, TAG1, AT1G20220, SAUR36,
AT5G64150, AT2G43890, CHX20, AT4G10200, DAR4, AT2G43240, AT1G48290, TPD1, CSLB06, AT1G43300, LCR72, AT2G40960, LTO1, AT2G06090, DIM1B, AT5G01760, AT1G61740, AT2G05260, HA2, AT2G02498, AT4G11355, AT2G47485, SVL1, AT3G19200, AT4G03540,
GME, AT5G40800, SRF3, ABI4, AT1G23710, AT1G75388, AT5G48900, NHL12, AT3G51070, AT1G61500, ATAF2, AT3G30703, AT3G20890, AT3G16555, AT5G50335, AT1G21950, AT2G39851, RFR1, AT3G02900, AT1G19835, AT3G48515, RS2Z32, AT3G14395, KELP, MYB107,
BZIP34, AT5G18085, AT1G27620, TGG2, AT4G07496, GATA2, AUF2, DML3, AT3G50810, FTRA2, AT2G14950, ZCF37, AT4G32440, AT1G53430, AT3G18620, AT1G05700, AT5G61670, AT1G67148, AT4G22240, AT1G17200, AT5G37900, SGP2, AT2G25790, AT5G57126, MEE12,
AT1G67510, RRA2, AT4G30540, AT4G10490, CYP71B38, AT1G67120, CAC2, AT5G33070, AT1G72852, AT5G18407, ORC6, AT1G26370, AT3G16175, ERF13, AT3G59620, AT5G61950, AT1G42396, AT1G33950, TRM10, AT5G64910, AT3G45252, AT4G03450, LGT9, AT5G10580, AT5G50120,
AT5G13890, AT5G40810, AT2G23820, AT4G25940, AT5G35160, DEG3, cwINV6, AT1G34050, AT5G16340, AT1G19390, AT3G05110, AT1G02540, NDPK3, AT5G37740, AT3G44096, AT2G17010, SADHU5-2, AT2G15000, AT1G12080, HVA22E, AT4G04545, AT3G12880, ATCSLA09, AT1G68810, AT5G52750,
GATL6, AT1G17080, AT4G18425, NAC045, AT2G41820, AT5G35932, CVP2, bHLH071, AT3G07380, AT5G45720, RALFL31, AT5G57123, CID7, ROXY1, AT1G22250, NF-YA2, AT5G24820, AK-HSDH I, CRP4, AT5G42310, AT5G33806, AT3G27480, AT1G63960, AT3G24535, PP2-B5,
AT3G41979, CLL2, AT1G42580, SMG7, AT2G26380, SCRL1, AT5G48740, AT4G24110, AT5G32112, DHDPS2, MYB28, AT2G02910, AT3G53360, GRX480, AT1G57690, AT4G18850, AT1G08340, AT5G20870, AT3G26700, AT2G16690, AMY3, AT1G61090, AT3G24240, AT5G28235, PATL1,
MUB6, GRP-3, NQR, AT1G77765, GAUT11, MYB4, RTFL4, AT2G11135, SAM-2, HCC1, AT1G76460, AT1G54700, AT3G27329, AT3G25573, AT5G45280, AT5G41720, PUB15, ACS10, AT3G09830, AT1G64618, AT1G04040, UBC1, AGL98, AT4G11860, PnsB3,
AT1G68470, AT2G06450, CHR5, AT1G50790, AT1G44760, AT4G22750, AT1G65510, AT2G13980, AT3G45460, ARA6, AT4G11970, AT3G56770, EXPA15, BSK11, AT5G65470, AT5G28642, AT5G10278, CIL, AT2G19130, AT3G32047, SOB3, AT1G51035, AT4G14622, HAT1, XTH30,
ECT9, ATS1, INO80, AT1G14048, AT1G61960, AT3G13560, AT3G19370, AT3G48344, CYP51G1, AT1G51200, AT1G43765, AT5G44690, AT5G51950, CCR3, AT1G16840, IQD24, AT4G16748, AT4G35380, AT4G06676, TINY2, AT4G11900, ERD9, YSL5, AT5G25920, AT1G30140,
AT4G22490, AT4G07946, VPS24.1, AT3G22968, GSTF12, TBL35, AT4G04426, CYCD4;2, AT3G26990, AT5G19015, iqd17, AT1G47625, AT1G42190, AT5G48140, AT2G40570, AT4G28670, AT5G58400, AT1G17277, AT2G08986, AT1G27565, AT3G24615, AT2G13150, AT5G36240, SMU2, AT5G07770,
SCRL21, AT3G53640, AT2G35880, AT4G04293, AT2G04305, PIP2;8, NIT2, AT5G28237, AT2G44140, AT2G40630, HB31, MEE59, AT2G27775, MIPS1, EDF3, AGP16, NAC090, AT4G26550, ARF19, FUM2, AT4G36980, AT2G23700, AT4G02733, AT5G60335, AT3G27831,
BRG3, AtNug2, SNOR77, CNBT1, AT5G24915, AT5G42570, AT2G44330, ECA3, SIP3, AT3G43360, AT5G19350, BOP2, AT1G09750, TT2, EX2, CXE16, AT1G33780, WCRKC1, AT3G51690, YUC8, LTP3, AT5G64640, AT4G24805, AT1G27850, AT1G24090,
MES4, AT4G29450, SADHU3-1, AT4G02750, CLE14, AT4G02030, AT1G43610, UTR1, AT2G30430, AT1G54020, AT3G43526, AT2G04042, AT4G19010, QRT3, SCN1, AT1G53110, AT5G28410, BLH2, AT2G10253, AT1G14770, AT1G26970, AT3G16330, TBL37, WPP2, AT1G52155,
ML4, AT5G35332, CLS, AT5G63145, AT5G35914, SKOR, AT4G07965, MYB63, AT2G23520, AT2G28370, AT1G53025, AT1G54445, OFP1, HEMG2, AT5G46970, ABCB16, AT5G54165, AT5G63250, PRA1.B3, PAH2, MYB22, AT2G07590, AT5G56200, AT3G52500, RBK2,
AT5G49448, GRF5, GASA4, GolS7, AT1G59865, AT4G21926, PAN, AT3G48180, BGLU27, DTX1, AT5G61345, HYL1, AT5G24510, CLPP6, GRIK2, WRKY54, AT3G59290, AT2G34480, AT4G22620, AT2G11450, GSTU6, AT5G40970, AT5G22430, AT1G15090, AT1G22170,
AT1G61230, PP2-A15, PERK8, AT3G57120, CNX7, AT5G41380, AT3G17155, WAG2, RIN13, RAV2, AT4G11340, LCR22, AT1G13990, AT4G29103, AT4G08038, AT3G27250, AT3G29740, AT1G79060, AT5G62110, TAR2, AT2G22802, AT2G11640, IAA2, AP19, AT4G07990,
AT4G24170, AT1G18490, AT3G58975, LHT1, AT1G52780, AT2G05914, HTB11, MS1, PE11, AT3G04590, RVE2, AT4G15955, AT2G19180, AT1G49000, AT3G29773, AT1G73780, AT1G28100, AT4G04316, AT3G58420, AT5G55040, FUT11, AT1G63110, AT5G35339, AT5G63740, TPPF,
AT1G70570, QUL2, AT2G24693, AT1G77746, AT1G70550, UBQ8, ABCG34, AGP19, AT5G37490, BAG1, PRL1, PUM9, AT1G05710, LRL1, RAP2.7, AT2G12540, AT1G13609, AT4G34760, AT5G43535, AT5G24430, AT2G34730, AT5G12890, SRS7, AT2G20870, AT1G14490,
AT2G14270, GTG2, AT4G28005, AT1G48690, AT3G26930, AT4G06699, MYB9, CPK15, AT1G27880, AT2G36550, AT1G20300, ETO1, AT3G42780, ULP1D, AT3G61260, AT5G35140, AT2G12440, AT2G43120, RTFL16, GR1, AT5G14730, ZCF125, AT4G01895, AT4G10160, PAP25,
AT3G18282, EMB2799, AT5G54240, AT5G39350, WRKY38, EXP3, PUM18, AT2G12590, AT3G57630, WRKY53, ATCHX7, AT5G40310, AT1G37012, IQD14, RLP6, AT2G16190, AT5G58530, AT4G27270, ASA1, AT5G04480, AT5G61170, AT4G21500, AT2G05635, BRI1, ARF4,
AT1G43570, GAD2, PSBR, AT2G28460, NEK2, PEX5, AT1G21140, ZIP5, PMT1, AT3G22961, AT2G05060, AT4G27652, AT2G30700, AT5G08075, PIRL8, AT4G10360, AT4G32800, MLO15, CYCD5;1, AT2G20650, CYP71B14, TBL6, AT1G75070, TBL42, AT2G28400,
AT1G09550, AT1G08940, UCP5, BDG1, CXE5, AT2G28970, ATTPPA, HO4, AT5G28765, AT3G18952, DGK6, AT3G20380, AT1G63480, STY2, AT5G05110, AT2G06822, FD3, AT5G40590, MYB93, SLAH3, AT1G36105, AT2G43610, SUC2, AT3G52360, AT3G20490,
ARLA1C, AT4G29710, AT1G69060, IAA15, LRX3, EC1.1, HMG1, AT2G21130, AT4G17486, LCR8, CLE18, AT1G11270, SPS1F, EIR1, AT3G17060, MES16, AT5G30380, AT3G46850, BBM, HR1, AT4G19520, AT4G19910, AT5G45276, AT2G10555, AT5G41030,
AGO2, AT5G07475, AT5G22020, DCP5-L, AT1G52610, AT5G54480, AT2G40580, AT5G33300, ILL6, CAB2, POLGAMMA2, AT2G30930, FAF3, AT1G70420, BGAL2, OSB3, AT1G18871, AT3G44400, AMT1;4, AT5G27247, SCPL51, LysoPL2, AT5G52680, ERF7, AT4G21910,
MUR3, AT5G30495, AT4G21213, EMB2656, AT3G45070, GATA12, SYP31, AT4G03732, AT5G07020, AT3G46890, AT1G37020, AT1G66475, CAD5, AT5G52500, ESL1, AT1G04670, AT2G31271, AT5G52130, HRD, AT3G44428, CHX6A, AT1G44010, AT3G01015, AT3G22150, DML2,
AT1G36520, AT3G24517, PME2, SWEET11, LINC1, MIR397a, FNR1, AT1G68250, AT1G04570, AT5G33402, AT5G53380, AT1G50450, AT1G14780, AT5G19590, AT3G25610, LCR19, AT1G08800, AT1G14710, DEG14, AT5G02850, AT1G35770, AT2G11650, AT5G04347, AT3G14960, AT2G30710,
PIT1, AT2G21187, FRUCT5, AT3G23930, CSA1, AT3G26486, SQS2, XTH14, AT2G14060, AT3G15550, GlcNAc1pUT1, scpl6, UBP9, AT2G40230, GAUT15, WR3, PHS1, AT2G04090, 5PTASE11, AT4G21920, AT2G06020, HB32, AT4G21705, AGL87, AT5G27965,
AT3G29010, AT5G52605, HAP13, THY-2, SUB, LEP, LOX5, AT4G00651, AT1G75891, AT4G01671, AT2G22335, RPS18C, AT3G44783, AT5G03440, AT5G35525, AT3G42940, AT1G35612, AT3G46810, AT2G29020, HHP1, MES5, AT2G04063, SDG35, AT3G30300, AT2G17705,
GH3.17, AT1G55680, AT1G68630, PIP2;4, AT3G19850, GSTU28, AT3G13594, AT1G75730, AT2G23230, AT2G30990, MAPKKK20, FKBP12, AT2G10870, ADPG1, AT5G39471, GA2OX4, AT4G36600, AT3G28955, BCA3, AT3G05500, RL3, AT2G35208, AT5G57210, AT1G54770, PLA2-ALPHA,
AT5G54200, YY1, AT1G30860, AT1G19840, AT4G26255, AT5G24610, AT3G44700, AT2G45403, AT1G52857, AT3G50520, AT2G02610, AT3G04980, AT1G33785, CNGC8, DOT1, AT5G25770, AT4G16141, AT3G32980, AT1G13520, PRHA, AT5G63135, AT2G21180, AT1G64385, AT1G74220, AT1G43000,
AT1G15010, AT4G30680, AT3G29634, AT1G23690, AT1G42450, AT4G29610, XT2, MAPR2, AT2G23020, AT2G39640, CPK6, AT3G12020, AT1G73660, AT1G35170, AT2G07230, AT1G10390, AT5G11940, AT5G52020, LSD1, AT5G03880, AT5G06490, AT1G47370, AT1G35950, AT1G09390, AT3G24450,
AT2G45290, AT1G36640, PSY, AT5G33398, TDP1, LOG8, ALDH6B2, AT2G31810, AT3G27825, CRK41, AT5G17440, WTF9, GGP1, AT5G25860, AT3G45275, AT5G51260, HDG4, AT5G50140, AT1G62886, UMAMIT27, AT2G15250, AT2G34355, AT5G62560, NIK2, CYP705A24,
AT5G51370, AT4G33980, AT5G37610, AT5G11090, AT2G15360, AGD11, AT1G61550, MYB114, AT1G11112, AT3G27610, AT3G60850, AT1G60240, EXO70C1, AT2G22620, AT2G25190, SAMTL, AT3G10185, AT3G45840, AT2G37200, AT4G02300, AT1G71691, AT3G45285, AT5G47170, IAA16, AT2G25697,
EIF4E, AT5G24180, AT4G12820, AT1G26940, AT5G46870, AT1G32040, SP1L5, AT4G28770, MEE15, AT5G61190, RALFL13, AT2G14190, AT1G57540, PLP1, AT5G61450, OASC, AT1G43997, INO, EXLA3, AT5G64341, AT5G10200, AT3G20990, VDAC5, AT3G12510, FUT6,
GolS4, AT2G04035, AT3G42712, CHX2, TPPI, AT3G61118, AT4G14135, ACS8, AT4G04590, AT1G07210, AT2G07395, DREB1A, FYD, AT5G40690, AT3G07930, SULTR3;2, AIL5, DMR6, AT1G08280, ET2, AT3G29830, AT4G08072, AT3G27473, AT4G15563, AT2G22220,
AT1G71320, ZIP11, AT3G47400, AT2G44940, AT5G53880, FU, AT5G61997, NAC6, AT3G55020, AT5G35336, PRK, CRU3, AT3G28680, AT5G14560, AT3G27900, AT3G01690, PHT1;9, AT5G42320, AT1G72880, AT1G02590, ECS1, AT2G43670, AT3G17710, EXPA23, EXT4,
AT5G43015, MMZ3, AT3G46270, AT1G20310, AT4G08691, RSH3, NAC071, AT2G18490, DMT2, GLTP1, UPL5, GH9B5, AT2G43460, AT1G22140, AT2G12500, PERK5, BIN2, AT3G02242, MIR172e, AT4G18860, AT5G24557, AT5G64343, AT5G23155, AT5G26020, GA3OX1,
AT1G23970, AT4G39700, EMB976, PYL6, AT2G39170, AT4G04630, AT2G20619, G6PD5, SAMBA, AT1G59570, SAMC2, MYB106, AT1G32810, scpl5, RHS19, ETC1, AT2G13851, AT2G35637, XCP2, GT13, AIR3, MPI7, NAC099, AT3G48131, AT3G18060,
AT5G08660, OEP37, SCRL4, AT2G29840, GATA15, AT5G24790, HB33, EXO70B1, XTH10, AT4G22610, AT5G20840, AT2G23270, AT1G11380, AT3G54780, AT3G10580, NIP5;1, AT2G35260, AT1G01310, AT1G75600, GH9B13, AT5G35416, AT1G59920, AT5G19110, AT3G11780, AT4G14720,
AT-HF, AT1G51980, AT1G63850, ATCRT1, AT3G29820, AT5G12900, AT1G80510, AT5G24010, ATHB-15, ZFP6, AT4G08025, AT5G39530, AT1G05785, AT1G42410, KCS2, AT3G56580, RGL1, TCP16, ESP3, CRR3, RKD4, PIRL7, DEG9, AT4G14743, ARI5,
AT2G14475, AT5G45230, AT1G17830, AT3G46840, AT4G03120, AT1G31990, BAM1, ABCG43, AT1G55205, CYCP4;2, AT3G58260, KP1, AGO9, COBL1, BSL1, AT3G10320, AT5G04670, AT2G10830, PAO5, AT5G28927, AT5G50310, AT5G14370, AT4G16070, AT3G45550, AT4G10890,
AT5G39430, NPC4, AT5G28865, UMAMIT45, RXF12, AT1G09486, AT1G34680, TRM4, AT1G63410, RLP9, AT1G29650, AT5G59070, NAP5, PTP1, AT3G45680, AT2G28570, AT4G06548, AT1G63510, AT3G30847, AT4G11310, AT1G11925, AT3G42800, AT5G06685, CHC1, AT4G26810,
AT3G23300, AT4G30170, HSFB3, THE1, AT3G42900, NAC3, AT5G35732, AT5G65575, AT1G05990, AT4G15715, AT2G30810, AT4G07430, AT3G56408, MIR869, AT5G26731, FLC, NAC047, AT5G09340, JMT, AT3G42535, EBS1, mMDH2, LOH2, AT4G30450, AT5G06125,
AT3G29180, AT3G02500, AT5G23550, AT1G21480, AT2G18540, AT4G08490, AT3G61480, AT1G26730, AT3G21100, RUG3, NIP4;1, ABCC11, AT2G07640, AT3G29768, J8, TEL2, UMAMIT20, AT3G47160, AT1G50410, TBL27, BRL2, AT1G44478, AT5G53010, AT4G08240, AT2G20380,
CHX16, YDA, XLG3, P1R1, AT5G19830, TCP20, IAA10, MYBR1, SPR1, AT3G42656, AT3G11405, AT3G30630, UKL4, AT1G43387, AT5G60840, ATO, AT3G48410, ANAC087, AT5G53410, AT4G31810, AT3G42700, AT1G71200, NSH5, AT3G12850, AT2G26720,
RR22, SWEET9, CTC1, AT1G23074, MIOX5, ST4B, DOF2, AT4G09670, AT4G22460, GAE5, AT2G30820, LURE1.2, IQD19, AT1G23240, AT3G45560, AT4G07470, AT2G10931, AT4G22560, AT5G35100, AT3G62330, AT4G25400, AT3G15935, AT5G28470, AT4G19510, AT3G43546,
AT5G42220, TGA7, AT2G38830, BRM, RNR2A, PDLP7, AT1G20280, AT2G22200, CLUB, LCR28, AT1G69680, FER, AT5G30460, AT1G20640, ATXR6, AT1G36485, AT3G13480, RBOHD, AT3G27328, AT5G17360, SVL2, GH9B6, AT4G33130, AT3G43146, AT5G17580,
LCR54, BAM2, ADF1, AT4G07031, AT3G46410, AT5G50020, emb1441, AT3G24750, AT1G09880, PYL1, MIR775, AT5G46320, TT7, PUX2, AT2G32350, PAO2, ATLP-1, UNE14, ABCI15, AT3G42796, AT1G66490, RSL4, AT1G63820, AT4G22020, AT5G44345,
AT3G01160, ARR9, AT5G40660, AT2G10740, APT4, TPS11, AT2G34810, AT3G13403, AT5G21280, AT3G31935, AT1G24530, AT2G37990, AT3G44870, AT3G42920, AT5G04440, AT1G23130, SKP2B, NPH4, AT3G09280, AT2G21640, AT3G50695, CID9, AT5G10235, ENH1, AT2G21045,
TIP, UCN, AT1G75400, AT2G25185, AT4G11030, AT3G63400, AT2G18210, SQP2, AT3G59080, AT1G31319, AT2G46580, HMGA, AT1G43665, AT3G27400, AT5G03600, AT1G22160, AT1G68340, ABCG13, AT5G26617, QWRF9, AT2G28960, AT2G17210, BRC1, AT5G17840, AT2G42080,
AT2G27900, GRF2, AT4G23350, AT4G37290, XYP2, AT4G16695, AT4G36180, AT4G16165, FH4, AT5G50340, KCS18, FBH2, AT1G07500, AT1G11655, ABS2, AT4G32272, AT1G40099, TSB1, AT2G23148, AT1G06860, AT4G24600, AT3G10470, AT1G71710, AT2G11610, IAA12,
RIC4, AT4G26390, AT1G65850, AT3G13226, AT3G20620, AT2G17990, AT5G25415, AT3G43740, AT2G26110, AT2G03010, AT2G03200, PDF1.2c, SCL8, AT1G64700, FAF1, AT4G36370, AT5G38610, PAS2, SAMDC, SSL3, MYB59, AT1G64290, AT4G37235, AT3G28923, IDL4,
AT5G55430, CIPK4, ZF14, AT1G61240, AT3G19310, PROPEP4, AT2G18162, LAF1, AT5G53500, PDF1A, WOL, AT3G51290, AT4G15160, AT4G35510, AT4G32370, PRA1.F1, AT2G34140, AT1G22000, AT1G02670, AT5G23460, AT3G25715, AT1G08220, AT5G39895, AT1G35450, AT4G15590,
HCF101, AT5G53815, AT1G28240, CYL1, AT1G76050, CLO4, AT5G44360, HVA22A, AT1G52350, HB-7, TTL4, AT1G54070, WRKY71, AT1G14960, PYD1, LCR66, SK15, AT5G60520, AT2G28401, LCR5, AT1G28375, XYL4, ANN6, AT1G21395, ACS5,
AT1G42600, AT2G19582, AT5G28894, AT4G34950, AT5G28550, RR21, DOT5, AT5G54150, AT4G31510, AT1G08900, DPMS2, AT3G58130, GTE7, AT4G18670, AT3G44935, ABCG25, CYCH;1, AT5G35945, AT4G03820, MIR863, NF-YB13, PFK1, LCR20, AT2G19796, AT5G14030,
MEB2, SPL2, TSC10A, AT4G15070, AT1G44820, AT3G19895, STN7, AT1G35120, CBF2, AT5G32628, LHCB4.1, FIS1B, AT3G18430, AT1G05061, BBX31, AT5G07800, UGT74D1, AT1G26930, AT4G06553, AT4G08200, AT1G62305, AT2G12770, 4CL5, TIF3C2, AT1G62863,
AT3G05727, AT5G27495, AT3G21140, AT1G02190, AT3G21310, AT1G45256, AT4G22753, AT1G54095, AT3G42980, MES3, AT1G26710, TIR1, AT3G17080, AT5G19890, AT5G48020, AT3G32415, AT1G33820, AT4G16105, HDA6, AT5G46325, AT3G47380, AT3G27520, AT4G25170, AT5G55410, AT2G40420,
AT1G07650, CRK3, PRE5, AT2G05010, AT3G30190, AT2G12420, BRXL1, AT3G26747, AT1G05930, AT5G07960, XSP1, AT3G25940, AT4G12870, AT5G21535, BHLH32, AT5G05598, AT2G04100, LOB, AT5G39090, AT3G52565, AT5G35340, AT5G28570, FUT9, AT5G35926, AT1G05140,
SPPL4, ACT7, AT1G30790, CCD8, AT5G29629, AT1G60130, ATL4, ABCB2, AT3G16080, AT1G77992, AT3G49770, AT3G13650, EPF2, AT3G21770, TDR1, AT1G47389, AT2G38970, AT4G09875, SRF6, AT5G06330, MAPKKK17, AT5G40030, AGL19, UBC26, DCP1,
SHW1, ABCF2, AT5G48655, AT4G21445, DND1, CRU2, AT1G37090, AT5G32690, AT1G36010, AT2G35859, AT3G06450, AT4G05160, AT5G26730, AT2G36210, MLP34, GSTF4, Haspin, IP5PII, AT5G08520, AT3G51190, AT2G21172, AT4G36230, AT1G24440, AT1G36710, BMY3,
AT3G16851, A/N-InvC, AT5G62950, MIR858a, AT5G35470, HEN2, AT4G10480, AT14A, AT5G55100, AT3G30214, AT3G46770, TPS04, AT4G28025, AT3G51057, AT4G33720, AT2G06296, AT4G22060, AT3G52905, AT4G33420, AT1G68660, UGT72E1, MIR319a, UMAMIT37, LATE, PK3,
AT3G23085, AT1G32700, AT3G19030, AT5G34869, AT5G17830, AT5G28926, AT5G47090, AT1G22930, AT1G47265, BIP3, AT5G26220, AT3G52990, SNOR108, MLO7, AT2G33390, AT3G02880, AT3G46020, TEM1, AT1G53366, AT2G07791, AT4G23870, AT3G31320, MAN7, scpl10, AT4G16444,
EFS, hemb2, AT4G11230, AT3G44605, ZW18, AT1G11360, AT5G28524, ANNAT2, AT5G59410, DTA2, MIR395d, AT1G26773, AT5G22210, EDL2, AT1G55710, AT3G42245, GI, PFT1, RR20, APS3, AT2G13720, AT1G13940, AT1G21370, PUB22, emb1067,
CYP78A5, AT1G10820, AT1G65180, AT2G36571, TRN2, AT3G18900, PCFS4, AT1G14686, AT2G04041, AT5G06270, AT5G51400, AT4G19645, AT4G04601, AT2G19980, AT2G20710, AT3G60680, AT4G10950, AT1G01320, WRKY46, STP4, AT1G10455, MAN1, FAB1C, AT1G50930, AT4G08875,
RBOHA, RALFL7, MLO11, AT1G19340, AT5G53100, BIR1, RD21A, BGAL1, AT3G42330, TRM22, AT5G45210, AT1G67640, TPX2, AT5G52880, LSH3, AT1G75860, AT3G14185, AT1G66920, AT3G44010, AT5G23680, iqd21, AT5G35575, AT5G42330, AT1G58420, AT2G24460,
AT2G40004, RTFL1, AT2G45720, ERD3, AT2G42190, SPX1
